Term: X-linked agammaglobulinemia
Species: Homo sapiens
Database: DISEASES (Jensen lab), knowledge channel; confidence from 1 to 5
Description: An agammaglobulinemia that is that has material basis in a mutation in the Bruton's tyrosine kinase (BTK) gene on the X chromosome resulting in X-linked agammaglobulinemia type 1, which is an immunodeficiency characterized by the failure to produce mature B lymphocytes, and associated with a failure of Ig heavy chain rearrangement.
Identifier: DOID:14179
Synonyms: agammaglobulinemia, Bruton tyrosine kinase; agammaglobulinemia, BTK; AGAMMAGLOBULINEMIA, X-LINKED, TYPE 1; Agammaglobulinemia, X-Linked, Type I; AGMX1; Bruton's agammaglobulinaemia
Parent terms: is a X-linked recessive disease; is a agammaglobulinemia

Genes annotated directly (3):
- SAA2 (serum amyloid A2): confidence 3, AmyCo
- BTK (Bruton tyrosine kinase): confidence 5, MedlinePlus
- SAA1 (serum amyloid A1): confidence 3, AmyCo
